Organism: Homo sapiens
Source: MSigDB 2026.2.Hs, WikiPathways

Members (17):
BMP1, BMPR1A, BMPR2, GREM1, LOX, LOXL1, LOXL2, LOXL4, MAPK14, MAPK8, MAPK9, SMAD2, SMAD3, SMAD4, TGFB1, TGFBR1, TGFBR2

Gene set: WP_CANONICAL_AND_NON_CANONICAL_TGF_B_SIGNALING
Canonical and non canonical TGF B signaling
Exact source: WP3874
